membrane depolarization during bundle of His cell action potential
Macaca mulatta, Gene Ontology annotations

The process in which bundle of His cardiac muscle cell membrane potential changes in the depolarizing direction from the negative resting potential towards the positive membrane potential that will be the peak of the action potential.

Identifier: GO:0086048
Synonyms: membrane depolarization during bundle of His cardiac muscle cell action potential
Parent terms: is a membrane depolarization during cardiac muscle cell action potential; part of bundle of His cell action potential
Aspect: biological process
Evidence codes: IEA electronic annotation

Genes annotated directly (3):
- CACNA2D1 (calcium voltage-gated channel auxiliary subunit alpha2delta 1): involved in, IEA
- SCN5A (sodium voltage-gated channel alpha subunit 5): involved in, IEA
- TRPM4 (transient receptor potential cation channel subfamily M member 4): involved in, IEA
